sciatic neuropathy
Xenopus laevis, Alliance of Genome Resources disease annotations

Disease or damage involving the SCIATIC NERVE, which divides into the PERONEAL NERVE and TIBIAL NERVE (see also PERONEAL NEUROPATHIES and TIBIAL NEUROPATHY). Clinical manifestations may include SCIATICA or pain localized to the hip, PARESIS or PARALYSIS of posterior thigh muscles and muscles innervated by the peroneal and tibial nerves, and sensory loss involving the lateral and posterior thigh, posterior and lateral leg, and sole of the foot. The sciatic nerve may be affected by trauma; ISCHEMIA; COLLAGEN DISEASES; and other conditions. (From Adams et al., Principles of Neurology, 6th ed, p1363)

Identifier: DOID:11446
Synonyms: Sciatic Nerve Disease; sciatic nerve diseases; Sciatic Nerve Injuries; Sciatic Nerve Injury; Sciatic Nerve Neuralgia-Neuritis; Sciatic Nerve Palsies
Parent terms: is a lesion of sciatic nerve
Evidence codes: IEA electronic annotation

Associated genes (8):
- gc.S (group-specific component (vitamin D binding protein) S homeolog): marker via orthology, IEA based on GC (Hsa)
- hgf.L (hepatocyte growth factor L homeolog): implicated via orthology, IEA based on HGF (Hsa)
- hgf.S (hepatocyte growth factor S homeolog): implicated via orthology, IEA based on HGF (Hsa)
- lrp1.L (LDL receptor related protein 1 L homeolog): implicated via orthology, IEA based on LRP1 (Hsa)
- lrp1.S (LDL receptor related protein 1 S homeolog): implicated via orthology, IEA based on LRP1 (Hsa)
- serpinf1.L (serpin peptidase inhibitor, clade F (alpha-2 antiplasmin, pigment epithelium derived factor), member 1 L homeolog): implicated via orthology, IEA based on SERPINF1 (Hsa)
- sod1.L (superoxide dismutase 1 L homeolog): implicated via orthology, IEA based on SOD1 (Hsa)
- sod1.S (superoxide dismutase 1 S homeolog): implicated via orthology, IEA based on SOD1 (Hsa)
